Disease: pelvic inflammatory disease
Species: Xenopus laevis
Database: Alliance of Genome Resources disease annotations
Description: A female reproductive system disease that is characterized by an infection of the female reproductive organs.
Identifier: DOID:1003
Synonyms: adnexitis; inflammatory pelvic diseases; PID
Parent terms: is a bacterial infectious disease; is a Pelvic Infection; is a Adnexal Diseases
Child terms with annotated genes: salpingitis (2)
Evidence codes: IEA electronic annotation

Associated genes (6):
- crp.2.L (C-reactive protein, pentraxin-related, gene 2 L homeolog): marker via orthology, IEA based on CRP (Hsa)
- crp.2.S (C-reactive protein, pentraxin-related, gene 2 S homeolog): marker via orthology, IEA based on CRP (Hsa)
- crp.4.L (C-reactive protein, pentraxin-related, gene 4 L homeolog): marker via orthology, IEA based on CRP (Hsa)
- crp.L (C-reactive protein, pentraxin-related L homeolog): marker via orthology, IEA based on CRP (Hsa)
- ptx3.L (pentraxin 3 L homeolog): marker via orthology, IEA based on PTX3 (Hsa)
- ptx3.S (pentraxin 3 S homeolog): marker via orthology, IEA based on PTX3 (Hsa)

Further genes annotated to more specific terms (2):
- cftr.L (cystic fibrosis transmembrane conductance regulator L homeolog)
- cftr.S (cystic fibrosis transmembrane conductance regulator S homeolog)
